# brain ventricular layer (part 1 of 2)

Organism: Mus musculus
Source: Alliance of Genome Resources curated wild-type expression
Aspect: anatomical structure
Further genes annotated only to more specific terms: 3034

Genes expressed here (750):
- 1700128F08Rik: (TS21, RNA in situ) PMID:16033648
- 2010015M23Rik: (TS21, RNA in situ) PMID:16033648
- 4921533I20Rik: (TS21, RNA in situ) PMID:16033648
- 4930529C04Rik: (TS21, RNA in situ) PMID:15618518
- A1cf: (TS21, RNA in situ) PMID:16033648
- Acin1: (TS21, RNA in situ) PMID:16033648
- Acss1 (acyl-CoA synthetase short-chain family member 1): (TS22, RNA in situ) PMID:17626619
- Adad2: (TS21, RNA in situ) PMID:16033648
- Adam5: (TS21, RNA in situ) PMID:16033648
- Adar (adenosine deaminase, RNA-specific): (TS21, RNA in situ) PMID:16033648
- Ago2: (TS21, RNA in situ) PMID:16033648
- Ago3 (argonaute RISC catalytic subunit 3): (TS21, RNA in situ) PMID:16033648
- Ago4: (TS21, RNA in situ) PMID:16033648
- Ajuba: (TS21, RNA in situ) PMID:15618518
- Akap1: (TS21, RNA in situ) PMID:16033648
- Alkbh8: (TS21, RNA in situ) PMID:16033648
- Alyref: (TS21, RNA in situ) PMID:16033648
- Alyref2: (TS21, RNA in situ) PMID:16033648
- Ankfy1: (TS27, RNA in situ) PMID:15618518; (TS21, RNA in situ) PMID:15618518
- Ankhd1: (TS21, RNA in situ) PMID:16033648
- Ankrd6: (TS20, RNA in situ) PMID:12203740
- Ap4m1: (TS26, RNA in situ) PMID:19559397; (TS24, RNA in situ) PMID:19559397; 2 more
- Arfgap2: (TS21, RNA in situ) PMID:15618518
- Arhgdia: (TS22, RNA in situ) PMID:16054116; (TS24, RNA in situ) PMID:16054116
- Arhgef10: (TS20, RNA in situ) PMID:14508709
- Arid1a (AT-rich interaction domain 1A): (TS21, RNA in situ) PMID:15618518
- Arid3b: (TS27, RNA in situ) PMID:15618518
- Ascc1: (TS21, RNA in situ) PMID:16033648
- Ascl1: (TS21, RNA in situ) PMID:15618518; (TS19, RNA in situ) PMID:8217843; 2 more
- Asf1b (anti-silencing function 1B histone chaperone): (TS21, RNA in situ) PMID:15618518
- Atf4: (TS21, RNA in situ) PMID:15618518
- Atf6b: (TS27, RNA in situ) PMID:15618518; (TS21, RNA in situ) PMID:15618518
- Atm: (TS21, RNA in situ) PMID:8969240; (TS20, RNA in situ) PMID:11517258
- Atoh7: (TS21, RNA in situ) PMID:15618518
- Atoh8: (TS21, RNA in situ) PMID:15618518; (TS27, RNA in situ) PMID:15618518
- Atp10a (ATPase, class V, type 10A): (TS25, RNA in situ) PMID:11015572
- Atp1a1: (TS21, RNA in situ) PMID:15618518
- Atp9a (ATPase, class II, type 9A): (TS25, RNA in situ) PMID:11015572
- Atxn1: (TS21, RNA in situ) PMID:15618518
- Aurka: (TS22, RNA in situ) PMID:9205101
- B3gnt5: (TS18, RNA in situ) PMID:11384981
- Barx1 (BarH-like homeobox 1): (TS20, RNA in situ) PMID:9122247; (TS27, RNA in situ) PMID:15618518
- Barx2: (TS20, RNA in situ) PMID:9122247
- Baz2a: (TS21, RNA in situ) PMID:15618518
- Bbx: (TS27, RNA in situ) PMID:15618518; (TS21, RNA in situ) PMID:15618518
- Bcl10: (TS23, RNA in situ) PMID:10187770
- Bcl11a: (TS21, RNA in situ) PMID:15618518
- Bcl2 (B cell leukemia/lymphoma 2): (TS22, immunohistochemistry) PMID:8030757
- Bcl2a1a: (TS21, RNA in situ) PMID:8952545; (TS19, RNA in situ) PMID:8952545
- Bicc1: (TS21, RNA in situ) PMID:16033648
- Bmal1: (TS21, RNA in situ) PMID:15618518
- Bmpr1a: (TS21, RNA in situ) PMID:21185278
- Boc: (TS23, RNA in situ) PMID:11891987
- Boll: (TS21, RNA in situ) PMID:16033648
- Brap: (TS21, RNA in situ) PMID:15618518
- Brca1: (TS21, RNA in situ) PMID:11170347
- Brd2 (bromodomain containing 2): (TS27, RNA in situ) PMID:15618518; (TS21, RNA in situ) PMID:15618518
- Brd4: (TS27, RNA in situ) PMID:15618518; (TS21, RNA in situ) PMID:15618518
- Brd7 (bromodomain containing 7): (TS21, RNA in situ) PMID:15618518
- Brpf1: (TS21, RNA in situ) PMID:15618518; (TS27, RNA in situ) PMID:15618518
- Brwd1: (TS21, RNA in situ) PMID:16033648
- Btf3: (TS21, RNA in situ) PMID:15618518
- Btg2: (TS28, RNA in situ) PMID:18195048
- Btg3: (TS20, RNA in situ) PMID:9632145; (TS17, RNA in situ) PMID:9632145; 1 more
- Calu: (TS26, RNA in situ) PMID:22178608; (TS24, RNA in situ) PMID:22178608; 2 more
- Camk1: (TS23, RNA in situ) PMID:17056143; (TS21, RNA in situ) PMID:17056143
- Capn2: (TS22, immunohistochemistry) PMID:18415939
- Carm1: (TS21, RNA in situ) PMID:16033648
- Ccdc80 (coiled-coil domain containing 80): (TS27, RNA in situ) PMID:15325258
- Ccnd1: (TS22, RNA in situ) PMID:7664341
- Cdc40: (TS21, RNA in situ) PMID:16033648
- Cdh2: (TS25, RNA in situ) PMID:8404540
- Cdin1: (TS23, RNA in situ) PMID:21267068
- Cdkn2aip: (TS21, RNA in situ) PMID:16033648
- Celf1: (TS21, RNA in situ) PMID:16033648
- Celf2 (CUGBP, Elav-like family member 2): (TS21, RNA in situ) PMID:16033648
- Celsr1: (TS20, RNA in situ) PMID:11850187; (TS27, RNA in situ) PMID:11850187; 1 more
- Celsr2: (TS23, RNA in situ) PMID:11850187; (TS20, RNA in situ) PMID:11850187; 1 more
- Celsr3: (TS23, RNA in situ) PMID:11850187; (TS20, RNA in situ) PMID:11850187; 1 more
- Cenpu: (TS23, RNA in situ) PMID:23724000
- Chd4: (TS21, RNA in situ) PMID:15618518
- Ciao1: (TS21, RNA in situ) PMID:15618518
- Cirbp: (TS21, RNA in situ) PMID:16033648
- Cited2: (TS21, RNA in situ) PMID:15618518
- Cited4: (TS21, RNA in situ) PMID:15618518
- Cln3: (TS28, RNA in situ) PMID:25303899; (TS22, RNA in situ) PMID:25303899; 2 more
- Cln5: (TS28, RNA in situ) PMID:25303899; (TS22, RNA in situ) PMID:25303899; 2 more
- Clu: (TS24, RNA in situ) PMID:18620027
- Cmtr1: (TS21, RNA in situ) PMID:16033648
- Cnbp: (TS21, RNA in situ) PMID:16033648
- Cnot4 (CCR4-NOT transcription complex, subunit 4): (TS21, RNA in situ) PMID:16033648
- Cops5: (TS21, RNA in situ) PMID:16033648; (TS27, RNA in situ) PMID:15618518
- Cops6: (TS27, RNA in situ) PMID:15618518
- Cpeb1: (TS21, RNA in situ) PMID:16033648
- Cpeb2: (TS21, RNA in situ) PMID:16033648
- Cpeb4: (TS21, RNA in situ) PMID:16033648
- Cpne5: (TS21, immunohistochemistry) PMID:18614158; (TS20, immunohistochemistry) PMID:18614158; 1 more
- Cpsf1: (TS21, RNA in situ) PMID:16033648
- Cpsf7: (TS21, RNA in situ) PMID:16033648
- Cpz: (TS23, immunohistochemistry) PMID:11287206; (TS25, immunohistochemistry) PMID:11287206; 1 more
- Crip2: (TS21, RNA in situ) PMID:15618518
- Crnkl1: (TS21, RNA in situ) PMID:16033648
- Crocc: (TS28, RNA in situ) PMID:15226823
- Csad: (TS21, RNA in situ) PMID:16033648
- Csrp2: (TS21, RNA in situ) PMID:15618518
- Ctcf: (TS27, RNA in situ) PMID:15618518; (TS21, RNA in situ) PMID:15618518
- Ctnna1: (TS22, RNA in situ) PMID:16691566
- Ctnna2: (TS22, immunohistochemistry) PMID:16691566
- Ctnnb1: (TS22, immunohistochemistry) PMID:25788872
- Ctnnd2: (TS26, RNA in situ) PMID:10753311
- Cux1: (TS21, RNA in situ) PMID:15618518; (TS27, RNA in situ) PMID:15618518
- Cxxc1: (TS27, RNA in situ) PMID:15618518; (TS21, RNA in situ) PMID:15618518
- Cyfip1: (TS24, RNA in situ) PMID:9756361
- Dazap1: (TS21, RNA in situ) PMID:16033648
- Dazl: (TS21, RNA in situ) PMID:16033648
- Dbn1: (TS27, immunohistochemistry) PMID:24814707; (TS22, immunohistochemistry) PMID:24814707
- Dclk1: (TS20, RNA in situ) PMID:17313568
- Dclre1b: (TS21, RNA in situ) PMID:16033648
- Ddr1: (TS28, RNA in situ) PMID:15226823
- Ddx19a (DEAD box helicase 19a): (TS21, RNA in situ) PMID:16033648
- Ddx39a: (TS21, RNA in situ) PMID:16033648
- Dhx30 (DExH-box helicase 30): (TS21, RNA in situ) PMID:16033648
- Dhx9 (DExH-box helicase 9): (TS21, RNA in situ) PMID:16033648
- Dlk1: (TS24, immunohistochemistry) PMID:30888503
- Dlx1: (TS27, RNA in situ) PMID:15618518
- Dlx6 (distal-less homeobox 6): (TS21, RNA in situ) PMID:15618518
- Dnd1: (TS21, RNA in situ) PMID:16033648
- Dpf1 (double PHD fingers 1): (TS21, RNA in situ) PMID:15618518
- Dpf2: (TS21, RNA in situ) PMID:15618518
- Dpf3: (TS27, RNA in situ) PMID:15618518
- Dus2: (TS21, RNA in situ) PMID:16033648
- Dvl1: (TS20, RNA in situ) PMID:16487141
- Dvl2: (TS22, RNA in situ) PMID:16487141; (TS27, RNA in situ) PMID:16487141; 1 more
- Dvl3: (TS22, RNA in situ) PMID:16487141; (TS27, RNA in situ) PMID:16487141; 1 more
- E2f1: (TS21, RNA in situ) PMID:9376316; (TS21, RNA in situ) PMID:15618518; 4 more
- E2f2: (TS23, RNA in situ) PMID:9376316; (TS21, RNA in situ) PMID:15618518; 3 more
- E2f3: (TS19, RNA in situ) PMID:9376316; (TS21, RNA in situ) PMID:15618518; 1 more
- E2f4: (TS26, RNA in situ) PMID:9376316; (TS21, RNA in situ) PMID:9376316; 1 more
- E2f5: (TS21, RNA in situ) PMID:9376316; (TS21, RNA in situ) PMID:15618518; 5 more
- E2f6: (TS21, RNA in situ) PMID:15618518
- Efhd2: (TS23, RNA in situ) PMID:21267068
- Egr4: (TS21, RNA in situ) PMID:15618518
- Eif2ak2: (TS21, RNA in situ) PMID:16033648
- Eif3b: (TS21, RNA in situ) PMID:16033648
- Eif4a1: (TS21, RNA in situ) PMID:16033648
- Elavl1: (TS21, RNA in situ) PMID:16033648
- Elavl2: (TS21, RNA in situ) PMID:16033648
- Elavl4: (TS21, RNA in situ) PMID:16033648
- Elk4: (TS21, RNA in situ) PMID:15618518; (TS27, RNA in situ) PMID:15618518
- Emg1: (TS21, RNA in situ) PMID:20858271; (TS23, RNA in situ) PMID:20858271; 1 more
- Emp1: (TS23, immunohistochemistry) PMID:10521561
- Enox2: (TS21, RNA in situ) PMID:16033648
- Eps15: (TS24, RNA in situ) PMID:7566980
- Erf: (TS21, RNA in situ) PMID:15618518
- Esr2: (TS27, RNA in situ) PMID:15618518
- Esrra: (TS21, RNA in situ) PMID:15618518
- Esx1: (TS27, RNA in situ) PMID:15618518
- Etv1: (TS21, RNA in situ) PMID:15618518
- Etv3: (TS21, RNA in situ) PMID:15618518; (TS27, RNA in situ) PMID:15618518
- Etv5: (TS21, RNA in situ) PMID:15618518; (TS27, RNA in situ) PMID:15618518
- Evx1: (TS21, RNA in situ) PMID:15618518
- Evx2 (even-skipped homeobox 2): (TS21, RNA in situ) PMID:15618518
- Ewsr1: (TS21, RNA in situ) PMID:16033648
- Ezr: (TS28, RNA in situ) PMID:23229862
- F3: (TS21, immunohistochemistry) PMID:8686734; (TS23, RNA in situ) PMID:8686734
- Fabp7: (TS22, immunohistochemistry) PMID:28674667; (TS24, immunohistochemistry) PMID:18001149; 1 more
- Fgf6: (TS24, RNA in situ) PMID:8883961
- Fgfr1: (TS17, RNA in situ) PMID:1315677; (TS22, RNA in situ) PMID:16123981; 1 more
- Fgfr2 (fibroblast growth factor receptor 2): (TS22, RNA in situ) PMID:16123981; (TS24, RNA in situ) PMID:1315677
- Fgfr3: (TS22, RNA in situ) PMID:16123981
- Fgfr4: (TS22, RNA in situ) PMID:16123981
- Fktn: (TS21, RNA in situ) PMID:12408965
- Fmn2: (TS17, RNA in situ) PMID:10781961; (TS20, RNA in situ) PMID:10781961
- Fmr1: (TS21, RNA in situ) PMID:16033648
- Fosb: (TS27, RNA in situ) PMID:15618518
- Foxa1 (forkhead box A1): (TS27, RNA in situ) PMID:15618518; (TS21, RNA in situ) PMID:15618518
- Foxb1: (TS21, RNA in situ) PMID:15618518
- Foxd3: (TS21, RNA in situ) PMID:15618518
- Foxj1: (TS21, RNA in situ) PMID:15618518; (TS27, RNA in situ) PMID:15618518
- Foxk1: (TS27, RNA in situ) PMID:15618518; (TS21, RNA in situ) PMID:15618518
- Foxl1: (TS27, RNA in situ) PMID:15618518; (TS21, RNA in situ) PMID:15618518
- Foxm1: (TS27, RNA in situ) PMID:15618518; (TS21, RNA in situ) PMID:15618518
- Foxn3: (TS21, RNA in situ) PMID:15618518
- Foxo1: (TS27, RNA in situ) PMID:15618518
- Foxo4: (TS27, RNA in situ) PMID:15618518; (TS21, RNA in situ) PMID:15618518
- Foxp2: (TS21, RNA in situ) PMID:15618518
- Foxq1: (TS27, RNA in situ) PMID:15618518
- Fstl1: (TS27, RNA in situ) PMID:19595790
- Fubp1 (far upstream element (FUSE) binding protein 1): (TS21, RNA in situ) PMID:16033648
- Fus: (TS21, RNA in situ) PMID:16033648
- Fxr1: (TS21, RNA in situ) PMID:16033648
- Fxr2: (TS21, RNA in situ) PMID:16033648
- Fzd2: (TS25, RNA in situ) PMID:8626800
- Fzd3: (TS17, RNA in situ) PMID:16487141; (TS20, RNA in situ) PMID:16487141
- G3bp1: (TS21, RNA in situ) PMID:16033648
- G3bp2: (TS21, RNA in situ) PMID:16033648
- Gabpa: (TS21, RNA in situ) PMID:15618518; (TS27, RNA in situ) PMID:15618518
- Galnt1: (TS20, RNA in situ) PMID:11159923
- Galnt2: (TS20, RNA in situ) PMID:11159923
- Gbx2: (TS21, RNA in situ) PMID:15618518
- Gemin2: (TS21, RNA in situ) PMID:16033648
- Gfap: (TS26, immunohistochemistry) PMID:18848628; (TS26, immunohistochemistry) PMID:23285135; 2 more
- Gle1: (TS21, RNA in situ) PMID:16033648
- Gli1: (TS21, RNA in situ) PMID:15618518
- Gpank1: (TS21, RNA in situ) PMID:16033648
- Gpatch1: (TS21, RNA in situ) PMID:16033648
- Gpatch4: (TS21, RNA in situ) PMID:16033648
- Gpsm2: (TS23, RNA in situ) PMID:12571286
- Gpx8 (glutathione peroxidase 8 (putative)): (TS23, RNA in situ) PMID:21267068
- Greb1l: (TS24, RNA in situ) PMID:29100091
- Grsf1: (TS21, RNA in situ) PMID:16033648
- Gsr (glutathione reductase): (TS28, RNA in situ) PMID:15226823
- Gstm5: (TS23, RNA in situ) PMID:21267068
- Gsx1 (GS homeobox 1): (TS21, RNA in situ) PMID:15618518
- Gtf2i: (TS21, RNA in situ) PMID:15618518
- Gypc: (TS23, RNA in situ) PMID:21267068
- H2ax: (TS23, immunohistochemistry) PMID:21947081
- Hdac2: (TS21, RNA in situ) PMID:15618518; (TS27, RNA in situ) PMID:15618518
- Hdlbp: (TS21, RNA in situ) PMID:16033648
- Hes5: (TS17, RNA in situ) PMID:19544452; (TS27, RNA in situ) PMID:15618518; 1 more
- Hes6: (TS21, RNA in situ) PMID:15618518
- Hey1: (TS21, RNA in situ) PMID:15618518; (TS23, RNA in situ) PMID:12947105; 1 more
- Hey2: (TS20, RNA in situ) PMID:12947105; (TS23, RNA in situ) PMID:12947105
- Hinfp (histone H4 transcription factor): (TS21, RNA in situ) PMID:15618518
- Hmg20a: (TS27, RNA in situ) PMID:15618518; (TS21, RNA in situ) PMID:15618518
- Hmg20b: (TS21, RNA in situ) PMID:15618518
- Hmga2: (TS21, RNA in situ) PMID:16765103
- Hmgb1: (TS21, RNA in situ) PMID:15618518; (TS27, RNA in situ) PMID:15618518
- Hmgb2: (TS27, RNA in situ) PMID:15618518; (TS21, RNA in situ) PMID:15618518
- Hmgb3: (TS21, RNA in situ) PMID:15618518
- Hmgn2: (TS21, RNA in situ) PMID:15618518
- Hmx3: (TS21, RNA in situ) PMID:15618518
- Hnf1b: (TS21, RNA in situ) PMID:15618518
- Hnrnpa0: (TS21, RNA in situ) PMID:16033648
- Hnrnpa1: (TS21, RNA in situ) PMID:16033648
- Hnrnpa3: (TS21, RNA in situ) PMID:16033648
- Hnrnpab (heterogeneous nuclear ribonucleoprotein A/B): (TS21, RNA in situ) PMID:16033648
- Hnrnpc: (TS21, RNA in situ) PMID:16033648
- Hnrnpd: (TS21, RNA in situ) PMID:16033648
- Hnrnpdl: (TS21, RNA in situ) PMID:16033648
- Hnrnpf: (TS21, RNA in situ) PMID:16033648
- Hnrnph2: (TS21, RNA in situ) PMID:16033648
- Hnrnpk: (TS21, RNA in situ) PMID:16033648
- Hnrnpl: (TS21, RNA in situ) PMID:16033648
- Hnrnpll: (TS21, RNA in situ) PMID:16033648
- Hnrnpm: (TS21, RNA in situ) PMID:16033648
- Hnrnpr (heterogeneous nuclear ribonucleoprotein R): (TS21, RNA in situ) PMID:16033648
- Hopx: (TS21, RNA in situ) PMID:15618518
- Hoxb8: (TS21, RNA in situ) PMID:15618518
- Hoxd3: (TS21, RNA in situ) PMID:15618518
- Iah1 (isoamyl acetate-hydrolyzing esterase 1 homolog): (TS23, RNA in situ) PMID:21267068
- Id1: (TS21, RNA in situ) PMID:15618518; (TS24, RNA in situ) PMID:8989524
- Id2: (TS21, RNA in situ) PMID:15618518
- Id3: (TS21, RNA in situ) PMID:15618518; (TS27, RNA in situ) PMID:15618518
- Ift88: (TS20, immunohistochemistry) PMID:25807483
- Igf2 (insulin-like growth factor 2): (TS28, RNA in situ) PMID:15226823
- Igf2bp1 (insulin-like growth factor 2 mRNA binding protein 1): (TS21, RNA in situ) PMID:16033648
- Igf2bp3: (TS21, RNA in situ) PMID:16033648
- Ilf3: (TS21, RNA in situ) PMID:16033648
- Inpp5f: (TS20, RNA in situ) PMID:15964807
- Irx1: (TS21, RNA in situ) PMID:15618518
- Irx3: (TS21, RNA in situ) PMID:15618518
- Jag1: (TS20, RNA in situ) PMID:12244550
- Kat2a: (TS21, RNA in situ) PMID:15618518
- Kbtbd3: (TS27, RNA in situ) PMID:15618518
- Kctd11: (TS24, RNA in situ) PMID:12186855
- Kdm4a: (TS21, RNA in situ) PMID:15618518
- Kdm5b: (TS21, RNA in situ) PMID:15618518
- Khdrbs1: (TS21, RNA in situ) PMID:16033648
- Khdrbs2: (TS21, RNA in situ) PMID:16033648
- Khdrbs3: (TS21, RNA in situ) PMID:16033648
- Kif21a: (TS17, immunohistochemistry) PMID:22465342; (TS19, immunohistochemistry) PMID:22465342
- Kif3c: (TS21, RNA in situ) PMID:11331403
- Kit: (TS21, RNA in situ) PMID:1811937
- Klf15: (TS21, RNA in situ) PMID:15618518
- Klf3: (TS21, RNA in situ) PMID:15618518
- Klhl5: (TS21, RNA in situ) PMID:15618518
- Krr1: (TS21, RNA in situ) PMID:16033648
- L3mbtl1: (TS21, RNA in situ) PMID:15618518
- Larp7: (TS21, RNA in situ) PMID:16033648
- Lasp1: (TS21, RNA in situ) PMID:15618518; (TS27, RNA in situ) PMID:15618518
- Lepr (leptin receptor): (TS27, RNA in situ) PMID:10854577
- Lhx2: (TS21, RNA in situ) PMID:15618518
- Lhx4: (TS21, RNA in situ) PMID:15618518
- Lhx8: (TS21, RNA in situ) PMID:15618518
- Lims1: (TS21, RNA in situ) PMID:15618518
- Llgl1: (TS21, RNA in situ) PMID:15618518; (TS27, RNA in situ) PMID:15618518
- Lmo1: (TS21, RNA in situ) PMID:15618518
- Lmx1a: (TS21, RNA in situ) PMID:15618518
- Lsm3: (TS21, RNA in situ) PMID:16033648
- Lsm4: (TS21, RNA in situ) PMID:16033648
- Lsm6 (LSM6 homolog, U6 small nuclear RNA and mRNA degradation associated): (TS21, RNA in situ) PMID:16033648
- Lsm7 (LSM7 homolog, U6 small nuclear RNA and mRNA degradation associated): (TS21, RNA in situ) PMID:16033648
- Macf1: (TS27, RNA in situ) PMID:15618518; (TS21, RNA in situ) PMID:15618518
- Macrod2: (TS24, RNA in situ) PMID:17586838
- Mad2l1: (TS21, RNA in situ) PMID:15618518
- Mak: (TS28, RNA in situ) PMID:15226823
- Mak16: (TS21, RNA in situ) PMID:16033648
- Map2: (TS19, immunohistochemistry) PMID:7878471; (TS20, immunohistochemistry) PMID:7878471
- Marf1: (TS21, RNA in situ) PMID:16033648
- Mcm8: (TS23, RNA in situ) PMID:21267068
- Mcph1: (TS23, RNA in situ) PMID:21947081
- Mdk: (TS19, immunohistochemistry) PMID:8537330
- Mecp2: (TS20, RNA in situ) PMID:15780747; (TS24, RNA in situ) PMID:15780747; 1 more
- Meis1 (Meis homeobox 1): (TS21, RNA in situ) PMID:15618518
- Meis2: (TS21, RNA in situ) PMID:15618518
- Mesp1: (TS27, RNA in situ) PMID:15618518
- Mex3a: (TS21, RNA in situ) PMID:16033648
- Miat: (TS20, RNA in situ) PMID:29237115
- Mid1: (TS21, RNA in situ) PMID:15618518
- Mir124a-1hg: (TS20, RNA in situ) PMID:29237115
- Mir153: (TS17, RNA in situ) PMID:26212661
- Mir194-1: (TS20, RNA in situ) PMID:28941704
- Mir194-2: (TS20, RNA in situ) PMID:28941704
- Mki67: (TS28, immunohistochemistry) PMID:30626697
- Mlxipl: (TS21, RNA in situ) PMID:15618518
- Mnt: (TS21, RNA in situ) PMID:15618518
- Mpp1: (TS20, RNA in situ) PMID:17584769
- Mrap: (TS24, RNA in situ) PMID:12036298
- Mrpl44: (TS21, RNA in situ) PMID:16033648
- Mrps17: (TS27, RNA in situ) PMID:15618518
- Msh6: (TS22, RNA in situ) PMID:8812455; (TS26, RNA in situ) PMID:8812455; 1 more
- Msi1: (TS21, RNA in situ) PMID:16033648
- Msi2: (TS21, RNA in situ) PMID:16033648
- Msn: (TS28, RNA in situ) PMID:23229862
- Msx1 (msh homeobox 1): (TS21, RNA in situ) PMID:15618518
- Msx2: (TS21, RNA in situ) PMID:15618518
- Msx3: (TS20, RNA in situ) PMID:8887328
- Mta2: (TS27, RNA in situ) PMID:15618518; (TS21, RNA in situ) PMID:15618518
- Mxd3 (Max dimerization protein 3): (TS21, RNA in situ) PMID:15618518
- Mybl2: (TS21, RNA in situ) PMID:15618518
- Mycl: (TS27, RNA in situ) PMID:15618518; (TS21, RNA in situ) PMID:15618518
- Myef2: (TS21, RNA in situ) PMID:16033648
- Naa15: (TS27, RNA in situ) PMID:11297529
- Nck2: (TS17, knock-in reporter) PMID:12808099
- Ncoa3: (TS21, RNA in situ) PMID:16033648
- Ndrg2: (TS27, RNA in situ) PMID:15618518; (TS19, RNA in situ) PMID:22143493; 1 more
- Nedd1: (TS19, immunohistochemistry) PMID:18239929
- Nedd4: (TS24, knock-in reporter) PMID:19345204; (TS26, knock-in reporter) PMID:19345204; 2 more
- Nek6: (TS26, RNA in situ) PMID:11744387; (TS21, RNA in situ) PMID:11744387
- Nes: (TS22, immunohistochemistry) PMID:18829436; (TS22, immunohistochemistry) PMID:27080130; 1 more
- Neurod1: (TS21, RNA in situ) PMID:15618518
- Nfatc3: (TS21, RNA in situ) PMID:15618518
- Nfatc4: (TS21, RNA in situ) PMID:15618518
- Nfe2l1: (TS27, RNA in situ) PMID:15618518; (TS21, RNA in situ) PMID:15618518
- Nfia: (TS27, RNA in situ) PMID:15618518; (TS21, RNA in situ) PMID:15618518; 1 more
- Nfib: (TS21, RNA in situ) PMID:15618518; (TS19, RNA in situ) PMID:9056636; 1 more
- Nfic: (TS19, RNA in situ) PMID:9056636
- Nfix: (TS19, RNA in situ) PMID:9056636; (TS21, RNA in situ) PMID:15618518; 1 more
- Nfkbie (nuclear factor of kappa light polypeptide gene enhancer in B cells inhibitor, epsilon): (TS27, RNA in situ) PMID:15618518
- Nhs: (TS26, immunohistochemistry) PMID:19447104
- Nipbl: (TS22, RNA in situ) PMID:28041881
- Nkx2-2: (TS21, RNA in situ) PMID:15618518
- Nkx6-1: (TS21, RNA in situ) PMID:15618518
- Nol8: (TS21, RNA in situ) PMID:16033648
- Nono: (TS21, RNA in situ) PMID:16033648
- Notch1: (TS19, RNA in situ) PMID:8217843; (TS17, RNA in situ) PMID:1426644; 4 more
- Notch3: (TS27, RNA in situ) PMID:7918097
- Nova1: (TS21, RNA in situ) PMID:16033648
- Nova2: (TS21, RNA in situ) PMID:16033648
- Nr1d1: (TS25, RNA in situ) PMID:28262759; (TS23, RNA in situ) PMID:28262759
- Nr1h2: (TS21, RNA in situ) PMID:15618518
- Nr1h4: (TS21, RNA in situ) PMID:15618518
- Nr2c1: (TS21, RNA in situ) PMID:15618518
- Nr2c2: (TS21, RNA in situ) PMID:15618518; (TS24, RNA in situ) PMID:9006963; 1 more
- Nr2e1: (TS21, RNA in situ) PMID:15618518; (TS27, RNA in situ) PMID:15618518
- Nr2f1 (nuclear receptor subfamily 2, group F, member 1): (TS27, RNA in situ) PMID:15618518; (TS17, RNA in situ) PMID:8183930; 2 more
- Nr2f2: (TS17, RNA in situ) PMID:8183930; (TS20, RNA in situ) PMID:7708064; 1 more

Identifier: EMAPA:32679
Parent terms: is a ventricular layer; part of brain
Child terms with annotated genes: midbrain ventricular layer (845); hindbrain ventricular layer (699); forebrain ventricular layer (3219)
